Organism: Homo sapiens
Source: Enrichr library HuBMAP ASCTplusB augmented 2022
Set type: marker genes of a cell type
Resource: https://hubmapconsortium.github.io/ccf-asct-reporter/

Genes (103):
ABTB1, ACOX2, ACTA2, ADAM15, ALDH1A1, AQP9, ARHGEF10L, ARHGEF25, ATG16L2, C1orf54, C1QA, C1QB, C1QC, CASP5, CAVIN2, CCDC183, CCDC200, CD163, CD163L1, CD36, CD99L2, CDA, CLCN6, CMKLR1, CSF1R,
CTTNBP2, CXCL1, CXCL12, CXCR2P1, CYP27A1, CYTH4, DAB2, DZIP1L, EDNRB, ENG, EPB41L3, FAAP100, FAM157A, FAM20C, FAM231D, FCGR3B, FPR2, FXYD6, GASK1B, GGTA1P, HCAR2, HEBP1, HGF, HK3, LAMB2,
LILRB5, LIMCH1, LRP3, LYVE1, MAN2B1, MAP3K6, MARCO, MMP25, MS4A4A, MYO15B, NAT8B, NUDT14, OLFML2B, P2RY13, PARP10, PCOLCE, PDGFC, PID1, PLVAP, PMP22, PTX3, RAB3IL1, RBP7, RIPOR1, RNASE1,
RP11-206L10.2, RTN1, SDC2, SEZ6L2, SIGLEC1, SIRPB2, SLC1A3, SLCO2B1, SLIT2, SPIC, STAB1, TANGO2, TDRD10, TDRD6, TELO2, THBD, THY1, TLR8, TMEM176B, TMEM51, TRPV4, VSIG4, WASH3P, WASH7P, XXBAC-BCX360G3.2,
XXBAC-BPG541D20.6, XXBAC-BPG554J19.2, ZNF358

Set: Stromal Cell - Spleen
